# Small GTPase superfamily, Rho type

Organism: Homo sapiens
Source: Harmonizome dataset InterPro Predicted Protein Domain Annotations
Set type: protein domain
Association: protein-protein domain associations by sequence similarity to domain signatures
Measurement: association by computational motif search

Genes (20):
CDC42, RAC1, RAC2, RAC3, RHOA, RHOB, RHOBTB1, RHOBTB2, RHOC, RHOD, RHOF, RHOG, RHOH, RHOJ, RHOQ, RHOU, RHOV, RND1, RND2, RND3

Link: https://www.ebi.ac.uk/interpro/entry/IPR003578
